# cellular response to methionine

Organism: Sus scrofa
Source: Gene Ontology annotations
Aspect: biological process
Evidence codes: IEA electronic annotation

Any process that results in a change in state or activity of a cell (in terms of movement, secretion, enzyme production, gene expression, etc.) as a result of a methionine stimulus.

Genes annotated directly (3):
- MTOR (mechanistic target of rapamycin kinase): involved in, IEA
- SAMTOR (S-adenosylmethionine sensor upstream of mTORC1): involved in, IEA
- MAT2A (methionine adenosyltransferase 2A): involved in, IEA

Identifier: GO:0061431
Parent terms: is a cellular response to nutrient; is a cellular response to amino acid stimulus; is a cellular response to nitrogen compound; is a cellular response to oxygen-containing compound; is a response to methionine
